EI24 (Homo sapiens): relations recorded in MSigDB transcription factor motif sets

EI24 has its expression controlled by FOXF2; TP53 [PMID 16391388].